Organism: Homo sapiens
Source: Gene Ontology annotations
Aspect: cellular component
Evidence codes: IDA direct assay

Genes annotated directly (6):
- TMEM126B (transmembrane protein 126B): part of, IDA PMID:32320651
- COA1 (cytochrome c oxidase assembly factor 1): part of, IDA PMID:32320651
- ECSIT (ECSIT signaling integrator): part of, IDA PMID:32320651; IDA PMID:33320993; IDA PMID:34646991
- TMEM186 (transmembrane protein 186): part of, IDA PMID:32320651
- ACAD9 (acyl-CoA dehydrogenase family member 9): part of, IDA PMID:32320651; IDA PMID:33320993; IDA PMID:34646991
- NDUFAF1 (NADH:ubiquinone oxidoreductase complex assembly factor 1): part of, IDA PMID:32320651; IDA PMID:33320993; IDA PMID:34646991

GO term: mitochondrial complex I intermediate assembly complex
A protein complex involved in mitochondrial respiratory chain complex I (MCI) assembly. The mitochondrial complex I intermediate assembly (MCIA) complex is an inner mitochondrial membrane complex required for the aggregation, arrangement and bonding together of the subunits of the ND2-module of MCI. In humans, the MCIA complex is formed from NDUFAF1, ACAD9, ECSIT, TMEM126B, TMEM186 and COA1.
Identifier: GO:0160295
Synonyms: MCIA complex; mitochondrial CI assembly complex
Parent terms: is a inner mitochondrial membrane protein complex
